Organism: Caenorhabditis elegans
Source: Gene Ontology annotations
Aspect: biological process
Evidence codes: IBA biological aspect of ancestor; IEA electronic annotation

Genes annotated directly (2):
- rft-1: involved in, IEA; IBA
- rft-2: involved in, IEA; IBA

GO term: riboflavin transport
The directed movement of riboflavin into, out of or within a cell, or between cells, by means of some agent such as a transporter or pore. Riboflavin (vitamin B2) is a water-soluble B-complex vitamin, converted in the cell to FMN and FAD, cofactors required for the function of flavoproteins.
Identifier: GO:0032218
Parent terms: is a vitamin transport; is a nitrogen compound transport
